# serotonin biosynthetic process

Organism: Drosophila melanogaster
Source: Gene Ontology annotations
Aspect: biological process
Evidence codes: IBA biological aspect of ancestor; IDA direct assay; IEA electronic annotation; IEP expression pattern; IMP mutant phenotype

The chemical reactions and pathways resulting in the formation of serotonin (5-hydroxytryptamine), a monoamine neurotransmitter occurring in the peripheral and central nervous systems, also having hormonal properties.

Genes annotated directly (3):
- Trhn (Tryptophan hydroxylase neuronal): involved in, IDA PMID:15822093; IEP PMID:17376153; IMP PMID:17376153; IEA; 1 more
- Ddc (Dopa decarboxylase): involved in, IMP PMID:6133219; IBA
- Hn (Henna): involved in, IMP PMID:17376153; IBA

Identifier: GO:0042427
Synonyms: serotonin anabolism; serotonin biosynthesis; serotonin formation; serotonin synthesis
Parent terms: is a serotonin metabolic process; is a indole-containing compound biosynthetic process; is a phenol-containing compound biosynthetic process; is a primary amino compound biosynthetic process
